male meiotic nuclear division
Mus musculus, Gene Ontology annotations

A cell cycle process by which the cell nucleus divides as part of a meiotic cell cycle in the male germline.

Identifier: GO:0007140
Parent terms: is a meiotic nuclear division; part of male gamete generation
Child terms with annotated genes: male meiosis chromosome segregation (4); male meiosis cytokinesis (1); male meiosis I (31)
Aspect: biological process
Evidence codes: IBA biological aspect of ancestor; IEA electronic annotation; IEP expression pattern; IMP mutant phenotype

Genes annotated directly (37):
- Ago4 (argonaute RISC catalytic subunit 4): acts upstream of or within, IMP PMID:22863743
- Arhgap33os (Rho GTPase activating protein 33, opposite strand): involved in, IEA; IBA
- Asz1 (ankyrin repeat, SAM and basic leucine zipper domain containing 1): involved in, IMP PMID:19730684
- Atm (ataxia telangiectasia mutated): acts upstream of or within, IMP PMID:8843194
- Brdt (bromodomain, testis-specific): involved in, IMP PMID:22922464
- Catsperz (cation channel sperm associated auxiliary subunit zeta): involved in, IEP PMID:20339383
- Chtf18 (CTF18, chromosome transmission fidelity factor 18): acts upstream of or within, IMP PMID:23133398
- Cyp26b1 (cytochrome P450, family 26, subfamily b, polypeptide 1): acts upstream of or within, IMP PMID:16574820
- Ddx4 (DEAD box helicase 4): involved in, IMP PMID:20439430
- Fanca (Fanconi anemia, complementation group A): acts upstream of or within, IMP (occurs in spermatocyte; occurs in testis) PMID:12913077
- Fignl1 (fidgetin-like 1): involved in, IMP PMID:22110678
- Hsf5 (heat shock transcription factor family member 5): involved in, IMP PMID:38684656
- Hspa2 (heat shock protein family A (Hsp70) member 2): acts upstream of or within, IMP PMID:8622925
- Kctd19 (potassium channel tetramerisation domain containing 19): involved in, IMP PMID:33961623; IMP PMID:34075040; IMP PMID:35341968
- Kif18a (kinesin family member 18A): acts upstream of or within, IMP PMID:20981276
- Mael (maelstrom spermatogenic transposon silencer): acts upstream of or within, IMP (occurs in spermatocyte) PMID:18694567 | involved in, IBA
- Meiob (meiosis specific with OB domains): involved in, IEP PMID:20339383
- Mlh1 (mutL homolog 1): acts upstream of or within, IMP (occurs in spermatocyte) PMID:15467367
- Mlh3 (mutL homolog 3): acts upstream of or within, IMP (occurs in spermatocyte; occurs in testis) PMID:12091911; IMP (occurs in spermatocyte) PMID:15467367
- Mov10l1 (Mov10 like RISC complex RNA helicase 1): involved in, IMP PMID:20534472; IMP PMID:25762440
- Rbm46 (RNA binding motif protein 46): involved in, IMP PMID:36001654; IMP PMID:36726756
- Rspo1 (R-spondin 1): acts upstream of or within, IMP PMID:21991325
- Sgo2a (shugoshin 2A): acts upstream of or within, IMP PMID:18765791
- Spdya (speedy/RINGO cell cycle regulator family, member A): involved in, IEP PMID:20339383
- Suv39h2 (suppressor of variegation 3-9 2): involved in, IEP PMID:11094092
- Sycp2 (synaptonemal complex protein 2): acts upstream of or within, IMP PMID:16717126
- Tdrd12 (tudor domain containing 12): involved in, IMP PMID:24067652
- Tdrd9 (tudor domain containing 9): involved in, IMP PMID:20059948
- Tdrkh (tudor and KH domain containing protein): involved in, IMP PMID:23714778
- Tesmin (testis expressed metallothionein like): involved in, IMP PMID:31916570
- Tex11 (testis expressed gene 11): acts upstream of or within, IMP (occurs in spermatocyte) PMID:18316482
- Tex14 (testis expressed gene 14 intercellular bridge forming factor): involved in, IMP PMID:16549803; IEA; IBA
- Tex15 (testis expressed gene 15 meiosis and synapsis associated): acts upstream of or within, IMP (occurs in testis) PMID:18283110 | involved in, IEA; IBA
- Tex19.1 (testis expressed gene 19.1): involved in, IMP PMID:28254886; IMP PMID:28708824
- Tex19.2 (testis expressed gene 19.2): involved in, IMP PMID:28254886
- Ubr2 (ubiquitin protein ligase E3 component n-recognin 2): involved in, IMP PMID:28708824
- Zfp541 (zinc finger protein 541): involved in, IMP PMID:33961623; IMP PMID:34075040; IMP PMID:35320728; IMP PMID:35341968

Further genes annotated to more specific terms (27):
- Brca2 (breast cancer 2, early onset)
- Brme1 (break repair meiotic recombinase recruitment factor 1)
- Btbd18 (BTB domain containing 18)
- Dmc1 (DNA meiotic recombinase 1)
- Dmrtc2 (doublesex and mab-3 related transcription factor like family C2)
- Dnmt3c (DNA methyltransferase 3C)
- Dnmt3l (DNA methyltransferase 3-like)
- Foxj2 (forkhead box J2)
- Foxj3 (forkhead box J3)
- Hsf2bp (heat shock transcription factor 2 binding protein)
- Ing2 (inhibitor of growth family, member 2)
- M1ap (meiosis 1 associated protein)
- Mei1 (meiotic double-stranded break formation protein 1)
- Meikin (meiotic kinetochore factor)
- Meioc (meiosis specific with coiled-coil domain)
- Mybl1 (Myb proto-oncogene like 1)
- Rad51c (RAD51 paralog C)
- Rec8 (REC8 meiotic recombination protein)
- Rpl10l (ribosomal protein L10-like)
- Shcbp1l (Shc SH2-domain binding protein 1-like)
- Siah1a (siah E3 ubiquitin protein ligase 1A)
- Slc25a31 (solute carrier family 25 (mitochondrial carrier; adenine nucleotide translocator), member 31)
- Slc2a8 (solute carrier family 2, (facilitated glucose transporter), member 8)
- Spo11 (SPO11 initiator of meiotic double stranded breaks)
- Trip13 (thyroid hormone receptor interactor 13)
- Ubb (ubiquitin B)
- Zscan21 (zinc finger and SCAN domain containing 21)
